Transcription factor: AT5G22990 (part 2 of 2)
Species: Arabidopsis thaliana
Database: AGRIS AtRegNet

DAP-seq targets, PMID 27203113, continued:
AT4G22000, AT4G22214, AT4G22240, AT4G22250, AT4G22350, AT4G22440, AT4G22530, AT4G22560, AT4G22580, AT4G22770, AT4G22810, AT4G22860, AT4G22960, AT4G23030, AT4G23432, AT4G23440, AT4G23530, AT4G23540, AT4G23610, AT4G23680, AT4G23720, AT4G23820, AT4G23880, AT4G23950, AT4G24030,
AT4G24310, AT4G24370, AT4G24480, AT4G24550, AT4G24730, AT4G24805, AT4G24840, AT4G25020, AT4G25150, AT4G25390, AT4G25610, AT4G25835, AT4G26005, AT4G26020, AT4G26130, AT4G26210, AT4G26370, AT4G26380, AT4G26400, AT4G26450, AT4G26540, AT4G26542, AT4G26830, AT4G26980, AT4G27585,
AT4G27590, AT4G27654, AT4G27840, AT4G28230, AT4G28350, AT4G28550, AT4G28890, AT4G29000, AT4G29103, AT4G29120, AT4G29260, AT4G29270, AT4G29276, AT4G29420, AT4G29440, AT4G29480, AT4G29550, AT4G29590, AT4G29640, AT4G29750, AT4G29780, AT4G29790, AT4G29850, AT4G29870, AT4G29930,
AT4G30060, AT4G30097, AT4G30150, AT4G30170, AT4G30250, AT4G30350, AT4G30370, AT4G30640, AT4G30760, AT4G30825, AT4G30830, AT4G30840, AT4G30940, AT4G31136, AT4G31310, AT4G31360, AT4G31510, AT4G31520, AT4G31570, AT4G31760, AT4G31790, AT4G31890, AT4G31980, AT4G32160, AT4G32272,
AT4G32290, AT4G32460, AT4G32760, AT4G32790, AT4G32800, AT4G32920, AT4G33070, AT4G33080, AT4G33100, AT4G33140, AT4G33160, AT4G33170, AT4G33230, AT4G33400, AT4G33440, AT4G33690, AT4G33810, AT4G33870, AT4G33905, AT4G33970, AT4G33980, AT4G34310, AT4G34320, AT4G34480, AT4G34500,
AT4G34560, AT4G34588, AT4G34750, AT4G34881, AT4G34960, AT4G35070, AT4G35130, AT4G35240, AT4G35360, AT4G35380, AT4G35750, AT4G35820, AT4G35880, AT4G36032, AT4G36090, AT4G36270, AT4G36370, AT4G36460, AT4G36530, AT4G36600, AT4G36660, AT4G36750, AT4G36980, AT4G37022, AT4G37250,
AT4G37420, AT4G37432, AT4G37553, AT4G37660, AT4G37690, AT4G37895, AT4G38050, AT4G38552, AT4G38781, AT4G38840, AT4G38930, AT4G39050, AT4G39130, AT4G39140, AT4G39290, AT4G39320, AT4G39360, AT4G39404, AT4G39470, AT4G39670, AT4G39745, AT4G39810, AT4G39820, AT4G39830, AT4G39838,
AT4G39960, AT4G39970, AT4G40000, AT4G40020, AT4G40040, AT4G40050, AT4G40070, AT4G40085, AT59, AT5G01050, AT5G01070, AT5G01160, AT5G01210, AT5G01215, AT5G01280, AT5G01300, AT5G01390, AT5G01420, AT5G01480, AT5G01650, AT5G01700, AT5G01732, AT5G01780, AT5G01890, AT5G02021,
AT5G02090, AT5G02180, AT5G02230, AT5G02244, AT5G02280, AT5G02370, AT5G02430, AT5G02450, AT5G02460, AT5G02570, AT5G02590, AT5G02650, AT5G02930, AT5G03020, AT5G03050, AT5G03110, AT5G03130, AT5G03140, AT5G03230, AT5G03285, AT5G03370, AT5G03377, AT5G03380, AT5G03560, AT5G03700,
AT5G03810, AT5G03980, AT5G04010, AT5G04050, AT5G04120, AT5G04270, AT5G04310, AT5G04440, AT5G04480, AT5G04610, AT5G04680, AT5G04860, AT5G04960, AT5G04970, AT5G05110, AT5G05130, AT5G05140, AT5G05210, AT5G05230, AT5G05250, AT5G05350, AT5G05750, AT5G05790, AT5G05800, AT5G06120,
AT5G06330, AT5G06380, AT5G06410, AT5G06490, AT5G06740, AT5G07020, AT5G07170, AT5G07322, AT5G07330, AT5G07360, AT5G07580, AT5G07590, AT5G07710, AT5G07810, AT5G07970, AT5G08060, AT5G08090, AT5G08139, AT5G08240, AT5G08480, AT5G08770, AT5G09310, AT5G09430, AT5G09450, AT5G09560,
AT5G09620, AT5G09700, AT5G09710, AT5G09760, AT5G09800, AT5G09880, AT5G10070, AT5G10120, AT5G10150, AT5G10570, AT5G10660, AT5G10700, AT5G10730, AT5G10760, AT5G10900, AT5G10960, AT5G10990, AT5G11000, AT5G11090, AT5G11230, AT5G11570, AT5G11600, AT5G11650, AT5G11720, AT5G11770,
AT5G11780, AT5G11870, AT5G11960, AT5G12010, AT5G12050, AT5G12100, AT5G12190, AT5G12280, AT5G12400, AT5G12940, AT5G13070, AT5G13250, AT5G13260, AT5G13310, AT5G13470, AT5G13610, AT5G13760, AT5G13845, AT5G13917, AT5G13940, AT5G14011, AT5G14230, AT5G14370, AT5G14430, AT5G14530,
AT5G14590, AT5G14680, AT5G14720, AT5G14730, AT5G14970, AT5G15070, AT5G15110, AT5G15220, AT5G15260, AT5G15300, AT5G15400, AT5G15500, AT5G15620, AT5G15820, AT5G16100, AT5G16140, AT5G16210, AT5G16220, AT5G16235, AT5G16280, AT5G16300, AT5G16350, AT5G16520, AT5G16550, AT5G16810,
AT5G16880, AT5G16960, AT5G17000, AT5G17120, AT5G17250, AT5G17340, AT5G17350, AT5G17720, AT5G17760, AT5G17980, AT5G18040, AT5G18140, AT5G18200, AT5G18340, AT5G18350, AT5G18390, AT5G18450, AT5G18525, AT5G18840, AT5G19070, AT5G19120, AT5G19170, AT5G19250, AT5G19257, AT5G19340,
AT5G19680, AT5G19860, AT5G19890, AT5G20050, AT5G20060, AT5G20180, AT5G20600, AT5G20790, AT5G20870, AT5G20890, AT5G21050, AT5G21060, AT5G21070, AT5G21100, AT5G21110, AT5G21130, AT5G21280, AT5G21378, AT5G22070, AT5G22160, AT5G22170, AT5G22180, AT5G22480, AT5G22580, AT5G22610,
AT5G22791, AT5G22890, AT5G23100, AT5G23170, AT5G23235, AT5G23680, AT5G23700, AT5G23890, AT5G23930, AT5G23950, AT5G24000, AT5G24190, AT5G24318, AT5G24460, AT5G24580, AT5G24690, AT5G24710, AT5G24790, AT5G24890, AT5G24970, AT5G25010, AT5G25070, AT5G25280, AT5G25290, AT5G25422,
AT5G25450, AT5G25510, AT5G25550, AT5G25560, AT5G25754, AT5G25930, AT5G26100, AT5G26114, AT5G26130, AT5G26220, AT5G26600, AT5G26610, AT5G26617, AT5G26720, AT5G26830, AT5G26990, AT5G27230, AT5G27280, AT5G27690, AT5G27710, AT5G27750, AT5G27845, AT5G27920, AT5G28010, AT5G28040,
AT5G28150, AT5G28310, AT5G28740, AT5G28970, AT5G30490, AT5G31787, AT5G31804, AT5G32404, AT5G32470, AT5G33280, AT5G33382, AT5G33399, AT5G34930, AT5G35090, AT5G35100, AT5G35111, AT5G35526, AT5G35760, AT5G35777, AT5G35805, AT5G35870, AT5G35910, AT5G36160, AT5G36937, AT5G37130,
AT5G37200, AT5G37270, AT5G37290, AT5G37400, AT5G37750, AT5G38130, AT5G38212, AT5G38300, AT5G38710, AT5G38750, AT5G38890, AT5G38990, AT5G39000, AT5G39020, AT5G39030, AT5G39080, AT5G39090, AT5G39250, AT5G39410, AT5G39560, AT5G39570, AT5G39600, AT5G39920, AT5G40140, AT5G40150,
AT5G40190, AT5G40490, AT5G40570, AT5G40645, AT5G40660, AT5G40670, AT5G40720, AT5G40800, AT5G40880, AT5G41120, AT5G41130, AT5G41170, AT5G41320, AT5G41330, AT5G41400, AT5G41420, AT5G41630, AT5G41800, AT5G41810, AT5G41850, AT5G41920, AT5G41992, AT5G42050, AT5G42090, AT5G42250,
AT5G42280, AT5G42310, AT5G42440, AT5G42470, AT5G42560, AT5G42570, AT5G42850, AT5G42950, AT5G43000, AT5G43035, AT5G43040, AT5G43066, AT5G43140, AT5G43260, AT5G43410, AT5G43540, AT5G43725, AT5G43755, AT5G43790, AT5G43950, AT5G44080, AT5G44150, AT5G44310, AT5G44320, AT5G44350,
AT5G44360, AT5G44417, AT5G44760, AT5G45020, AT5G45275, AT5G45428, AT5G45520, AT5G45530, AT5G45660, AT5G45670, AT5G45700, AT5G46020, AT5G46060, AT5G46080, AT5G46170, AT5G46190, AT5G46595, AT5G46650, AT5G46660, AT5G46680, AT5G46850, AT5G46920, AT5G47000, AT5G47050, AT5G47070,
AT5G47360, AT5G47420, AT5G47480, AT5G47600, AT5G48140, AT5G48310, AT5G48460, AT5G48540, AT5G48730, AT5G48900, AT5G48980, AT5G49280, AT5G49440, AT5G49560, AT5G49600, AT5G49700, AT5G49945, AT5G50170, AT5G50175, AT5G50350, AT5G50360, AT5G50420, AT5G50450, AT5G50460, AT5G50780,
AT5G50900, AT5G51170, AT5G51180, AT5G51380, AT5G51520, AT5G51840, AT5G51900, AT5G51920, AT5G51950, AT5G52020, AT5G52030, AT5G52180, AT5G52390, AT5G52410, AT5G52500, AT5G52530, AT5G52540, AT5G52580, AT5G52690, AT5G52800, AT5G52890, AT5G52901, AT5G53010, AT5G53110, AT5G53135,
AT5G53140, AT5G53205, AT5G53270, AT5G53310, AT5G53480, AT5G53570, AT5G53650, AT5G53680, AT5G53905, AT5G54040, AT5G54100, AT5G54145, AT5G54148, AT5G54200, AT5G54300, AT5G54450, AT5G54480, AT5G54585, AT5G54700, AT5G54720, AT5G54820, AT5G54910, AT5G54940, AT5G54990, AT5G55100,
AT5G55110, AT5G55132, AT5G55140, AT5G55180, AT5G55720, AT5G55770, AT5G55830, AT5G55893, AT5G56020, AT5G56040, AT5G56160, AT5G56240, AT5G56310, AT5G56520, AT5G56530, AT5G56865, AT5G56880, AT5G56960, AT5G56980, AT5G57070, AT5G57123, AT5G57150, AT5G57200, AT5G57345, AT5G57370,
AT5G58510, AT5G58520, AT5G58660, AT5G58680, AT5G58930, AT5G59020, AT5G59050, AT5G59100, AT5G59230, AT5G59395, AT5G59530, AT5G59540, AT5G59732, AT5G59790, AT5G59990, AT5G60090, AT5G60250, AT5G60260, AT5G60390, AT5G60630, AT5G60680, AT5G60820, AT5G61350, AT5G61360, AT5G61390,
AT5G61450, AT5G61530, AT5G61560, AT5G61680, AT5G61800, AT5G61880, AT5G61990, AT5G62030, AT5G62240, AT5G62280, AT5G62360, AT5G62400, AT5G62580, AT5G62620, AT5G62770, AT5G62820, AT5G62865, AT5G63130, AT5G63135, AT5G63180, AT5G63240, AT5G63300, AT5G63370, AT5G63380, AT5G63480,
AT5G63490, AT5G63520, AT5G63630, AT5G64010, AT5G64160, AT5G64230, AT5G64250, AT5G64400, AT5G64430, AT5G64540, AT5G64572, AT5G64600, AT5G64640, AT5G64790, AT5G64855, AT5G64910, AT5G65100, AT5G65220, AT5G65250, AT5G65290, AT5G65300, AT5G65305, AT5G65380, AT5G65440, AT5G65480,
AT5G65490, AT5G65570, AT5G65820, AT5G66010, AT5G66440, AT5G66580, AT5G66600, AT5G66650, AT5G66710, AT5G66770, AT5G66790, AT5G66800, AT5G66810, AT5G66817, AT5G66830, AT5G66900, AT5G66950, AT5G66980, AT5G67140, AT5G67200, AT5G67290, AT5G67350, AT5G67411, AT5G67540, AT5G67550,
ATA1, ATAF1, ATAN11, ATATH8, ATBCAT-5, ATBETAFRUCT4, ATBFRUCT1, ATCHX1, ATCHX7, ATERDJ3B, ATFP8, ATG12A, ATG13, ATG18B, ATG8G, ATGA2OX1, ATGRIP, ATH13, AtIPCS1, AtIPCS2, AtkdsA1, ATL15, ATL2, ATL4, ATL43,
ATL6, ATL63, ATL9, ATLIG4, ATMDAR2, ATMIN7, AtMYB103, ATOZI1, ATPC2, ATPD, ATPMEPCRB, ATPMEPCRC, ATPMEPCRD, ATS1, AtS40-3, ATSAC1, ATSIK, AtSPO22, ATTPPA, ATU2AF65A, ATX1, ATZW10, AUF1, AUF2, AUL1,
AUX1, AVA-P1, AVP1, AXS1, AZG1, AZG2, BAG1, BAG7, BAM1, BAM3, BAM4, BAM6, BAN, BAP2, BBX15, BBX16, BEH1, BEN1, BETA-OHASE 1, BETAG4, BGAL16, BGAL3, BGLU17, BG_PPAP, bHLH071,
BHLH32, BIA1, BIP2, BKI1, BLOS1, BMY2, BOA, BOR1, BPM1, BPM2, BPM3, BPM5, BPS2, BPS3, BRC1, BRG1, BRG2, BRG3, BRH1, BS14A, BSK1, BSK10, BSK9, BT2, BT4,
BTI2, BTI3, BTR1L, BUB3.1, BUD2, BXL2, BZIP17, bZIP2, BZIP25, BZIP28, BZIP34, bZIP44, BZIP49, bZIP6, BZO2H1, BZS1, c-NAD-MDH1, C4H, CAF1a, CAF1b, CALS5, CAM1, CAM3, CAMS1, CAND1,
Cand6, CAO, CAT6, CAT7, CAX4, CAX7, CB5-C, CBL2, CBP60G, CCB3, CCB4, CCD7, CCD8, CCoAOMT1, CCR1, CCR2, CCR3, CCR4, CCS52A2, CCT, CDA1, CDEF1, CDKB1;1, CDKD1;1, CDPK1,
CDS1, CDSP32, CEG, CEN2, CEP2, CEP3, CER2, CER9, CESA4, CFIM-25, CHAL, CHR1, CHR40, CHR5, CHX14, CHX2, CHX20, CHX25, CHX26, CHX9, CHY1, CIA2, CID4, CID6, CIL,
CIP8, CIPK12, CIPK16, CIPK20, CIPK25, CIPK26, CIPK7, CKA2, CKA3, CKB2, CKL6, CKS1, CKX2, CKX3, CKX4, CKX7, CLC-D, CLC-F, CLE17, CLE19, CLE2, CLE21, CLE4, CLE44, CLE9,
CLPX, CLT1, CLT2, CLUB, CLV1, CML23, CML30, CML37, CML43, CMPG1, CMPG2, CNGC7, CNGC9, CNX3, COAD, COBL11, COBL7, COBL8, COL4, COL5, COPT3, COR413IM1, CP1, CP33, CPD,
cpHsc70-2, CPK20, CPK30, CPL2, CPL5, CPR1, CPSF30, cPT4, CRF1, CRF10, CRF2, CRF4, CRF6, CRF7, CRF8, CRH1, CRK15, CRK21, CRK36, CRK37, CRK38, CRR42, CRR6, CRSH, CRT1,
CRT1a, CSK, CSLA02, CSLB04, CSLB06, CSLC04, CSLD1, CSLD5, CSLE1, CSTF64, CSTF77, CSY2, CUC3, CW7, cwINV4, CWINV5, CXE18, CXE20, CXE5, CXIP2, CYC1BAT, CYCB1;4, CYCD1;1, CYCD3;1, CYCD5;1,
CYCH;1, CYCJ18, CYCP4;1, CYCT1;1, CYP5, CYP703A2, CYP705A2, CYP705A4, CYP706A5, CYP706A7, CYP707A1, CYP707A3, CYP708A2, CYP711A1, CYP71B27, CYP76C2, CYP76G1, CYP77A4, CYP77A5P, CYP77A9, CYP78A9, CYP79B2, CYP79B3, CYP81D1, CYP81D11,
CYP81D8, CYP81F3, CYP83A1, CYP86A1, CYP86A2, CYP86A4, CYP86A7, CYP86A8, CYP86C2, CYP89A3, CYP90D1, CYP94B1, CYP94B3, CYP94C1, CYP94D2, CYP96A13, CYP98A3, DABB1, DAD1, DAN1, DAR5, DAZ1, DAZ2, DBP1, DCI1,
DCL4, DCP5-L, DD11, DEAR3, DEG3, DER1, DER2.1, DES-1-LIKE, DFL1, DGD1, DGR2, DIM1B, DIN10, DIN9, DJ1A, DJ1B, DL1D, DL3, DND1, DPA, DPBF2, DPMS3, DRNL, DRT100, DUF6,
DUR, DWF4, E1 ALPHA, EBS5, EC1.2, ECB2, ECHIA, ECT7, EDA10, EDA12, EDA18, EDA3, EDA35, EDA41, EDA5, EDA8, EDA9, EDE1, EDF3, EDL3, EDR2, EGL3, EGY1, EHD2, EID1,
EIF2, EIF2 ALPHA, EIF3C, EIF3G1, ELF4-L1, ELF9, ELI3-2, ELM1, ELO3, emb1067, EMB1075, emb1187, EMB1241, emb1379, emb1381, EMB1674, EMB175, EMB2001, emb2004, EMB2261, EMB2279, emb2458, EMB25, EMB2656, EMB2729,
EMB2770, EMB3010, EMB3113, EMB3114, EMB3123, EMB3129, EMB3135, EMB93, ENODL21, EPC1, ERCC1, ERD2, ERF-1, ERF104, ERF2, ERF3, ERF5, ERF6, ERF7, ERF8, ERF9, ERO1, ERS2, ESL1, ESM1,
ESR1, ETC2, ETFALPHA, ETFBETA, ETG1, ETL1, ETP1, ETP2, ETR1, EXGT-A3, EXO70B2, EXO70C1, EXO70D2, EXO70D3, EXO70F1, EXO70H3, EXO70H4, EXO70H5, EXO70H7, EXO70H8, EXO84B, EXT3, F8H, FAB1B, FACE2,
FAH1, FANCM, FAS4, FBA2, FBA6, FBL17, FCLY, FD3, FdC2, FDM5, FIP2, FIP37, FKBP15-1, FLA10, FLA15, FLA16, FLA2, FLA20, FLD, FLP, FLP1, FLR1, FLS1, FMO, FMO GS-OX2,
FMO1, FP3, FPA, FRA3, FRB1, FRI, FRL1, FRO2, FRS10, FRU, FRUCT5, FT, FTM1, FTRA1, FTRA2, FTSH1, ftsh3, ftsh7, ftsh9, FtsHi1, FUM1, FUS12, FUT11, FYPP3, FZF,
G1, G6PD3, GA1, GA20OX4, GA3OX1, GAD, GAD3, GAD4, GAE1, GAE5, GAI, GALS1, GALS2, GALS3, GAMMA CA1, GAMMA CAL2, GAMMA-TIP, GAMT1, GAMT2, GASA1, GASA3, GAT1_2.1, GATA19, GATA2, GATA4,
GATA7, GATA9, GATL3, GATL5, GATL6, GATL7, GAUT1, GAUT13, GAUT6, GB1, GBF3, GBF6, GC1, GCL2, GCR1, GDPD4, GEM, GEX3, GGH1, GGP3, GGR, GGT2, GH3.1, GH3.17, GH3.4,
GH9A1, GH9A3, GH9B1, GH9B11, GH9B13, GH9B16, GH9B17, GH9B18, GILP, GIP2, GIS, GL2, GLB1, GLDP1, GLDP2, GLE1, GLIP3, GLK2, GLOX1, GLP10, GLTP3, GLU1, GN, GNA1, GolS1,
GolS2, GONST4, GOS11, GPAT1, GPAT4, GPAT5, GPAT6, GPP1, GPS1, GPT2, GPX8, GRF1, GRF2, GRF5, GRF7, GRP4, GRV2, GRX4, GSL05, GSO2, GT18, GT72B1, GTE2, GTG2, GulLO3,
GUN5, GUT15, GXM2, HA1, HA5, HA9, HAC4, HAE, HAG1, HAI2, HAM1, HAM2, HAM3, HAM4, HAP2, HAT3, HB-1, HB-12, HB18, HB23, HB5, HCC1, HCF173, HCS2, HCT,
HD2C, HDA08, HDA15, HDA2, HDA7, HDA9, HDG1, HEC3, HEME2, HERK2, HFR1, HHP3, HINT 2, HIP1, HIPP21, HIS1-3, HIS4, HLS1, HMA3, HMG1, HMG2, HMGB6, HMGS, HPR3, HSF A4A,
HSFA1E, HSFA6B, HSFB2A, HSFB3, HSP17.4, HSP17.6A, HSP70, Hsp70b, HT1, HTB9, HUB2, HVA22G, HVA22H, HYP1, IAA5, IAR1, IBR3, ICK5, IDD1, IDD12, IDH-III, IDL2, ILP1, IMK2, IMPA-5,
IMPA-6, IMS1, IND, IPMI1, IPT1, IPT5, IPT8, iqd15, IQD22, IQD6, IRX12, IRX15, IRX15-L, ISU1, ISU2, ITPK1, JAC1, JAL31, JAL34, JAZ10, JAZ4, JAZ5, JMJ18, JMT, JP630,
JRG21, KAB1, KAC2, KAI2, KAT3, KCO6, KCS1, KCS2, KCS3, KEA2, KEA3, KEA5, KEU, KICP-02, KIS, KIWI, KMS1, KNAT4, KNAT6, KOM, KPL, KRP2, KUF1, KUP5, KUP7,
LAC1, LAC10, LAC12, LAC17, LAC3, LAC7, LACS9, LARP1c, LAX3, LBA1, LBD18, LBD38, LBD39, LBD40, LCBK1, LCR19, LCR32, LCR43, LCR84, LDA, LDL1, LEA3, LECRKA4.1, LECRKA4.3, LEJ2,
LETM1, LEW3, LGT8, LHCA4, LHCB4.1, LHT1, LIG6, LINC4, LNO1, LON2, LON3, LOS2, LPD1, LPLAT1, LPLAT2, LPPbeta, LPPepsilon1, LPR2, LpxD2, LQY1, LRL1, LRR XI-23, LRX2, LSH10, LSH3,
LTA3, LTI78, LTL1, LUL4, LWD2, LYK4, LYM2, M10, MAA3, MAC5A, MAF3, MAKR2, MAKR4, MAKR5, MAKR6, maMYB, MAP1B, MAP1D, MAPKKK13, MAPKKK14, MAPKKK16, MAPKKK17, MAPKKK19, MAPKKK5, MAPKKK9,
MAX2, MBD10, MBD6, MBD8, MBF1A, MC4, MCCA, MDA1, MDAR4, MDAR6, MDH, MDP40, MED9, MEE11, MEE12, MEE16, MEE23, MEE26, MEE31, MEE60, MEE62, MEF9, MEK1, MEMB11, MENG,
MEO, MES9, MET18, MGD2, MGP1, MGT10, MGT5, MGT6, Mik, MIND, MIOX2, MIPS2, MIR164b, MIR172b, MIR403, MIR420, MIR842, MIR868, MIZ1, MKK10, MKK4, MLO15, MLP-300B, MMP, MMT,
MNP, MOS11, MOS2, MOS6, MOS7, MOT1, MP, MPB2C, MPK3, MPK5, MRB1, MRH1, MRH2, MRPL11, MSH6, MSL9, MSRA5, MSS1, MSS3, MTA, MTHSC70-2, mtLPD2, MTM1, MTN1, MTO2,
MUM2, MUR3, MUR4, MURE, MYB1, MYB111, MYB12, MYB122, MYB15, MYB17, MYB2, MYB3, MYB33, MYB3R-3, MYB49, MYB4R1, MYB51, MYB52, MYB56, MYB6, MYB64, MYB65, MYB70, MYB73, MYB76,
MYB77, MYB86, MYB90, MYB95, MYB99, MYBC1, MYBL2, MYBR1, MYC2, NAC003, NAC004, NAC010, NAC016, NAC023, NAC025, NAC027, NAC032, NAC048, NAC053, NAC062, NAC090, NAC095, NAC102, NAC2, NAGK,
NAKR3, NAPRT1, NAS2, NAT8, NBP35, NCED2, NCED3, NCED4, NCED5, NCED6, NCED9, NCLPP7, NDA2, NF-YA4, NF-YB13, NF-YC2, NFS1, NFU3, NFU4, NFU5, NGA1, NGA4, NHL1, NHL12, NHL2,
NHX3, NIA1, NIA2, NIC3, NIG1, NMNAT, NMT2, NP1, NPC1, NPC3, NPC4, NPC5, NPC6, NPL41, NPSN11, NRAMP4, NRPB2, NRPB6A, NRPB6B, NRPE5, NRS/ER, NRT1.1, NRT1.5, NRT2.7, NSF,
NSL1, NSP1, NSP5, NST1, NTT, NTT1, NUDT24, NUDX1, NUDX26, OBE1, OBP4, OCT2, OFP10, OFP12, OFP13, OFP15, OFP18, OFP4, OFP8, OLEO4, OLI2, OPCL1, OPR2, OPT2, OPT4,
OPT5, ORC2, ORG1, OTP43, OTP51, OTP80, OTP86, OTS2, OZF1, OZF2, P1R1, p24beta2, p24delta5, P4H13, P4H2, P58IPK, P5CS1, P5CS2, PA200, PAB1, PAB2, PAB3, PAB6, PAB7, PAD2,
PAH2, PAL3, PAO3, PAP16, PAP2, PAP28, PBRP, PBS3, PCL1, PCME, PCN, PCR1, PCR2, PCS1, PCS2, PDC2, PDCB4, pde194, PDE312, PDE329, PDE338, PDF2, PDF2.1, PDH-E1 BETA, PDIL1-4,
PDIL1-5, PDS1, PDX1.1, pEARLI4, PEI1, PEL1, PEN3, PEPC1, PEPR1, PERK15, PERK8, PETE1, PEX11A, PEX11E, PEX22, PFD3, PFK6, PFL, PG2, PGA4, PGAZAT, PGDH, PGGT-I, PGLCT, PGM,
PGM3, PGN, PGSIP5, PGSIP7, PGSIP8, PHB4, PHB5, PHI-1, Phox1, PHR2, PHT1;6, PHT1;7, PHT1;9, PHT3;2, PHT4;3, PHYD, PI-4KBETA2, PID, PID2, PIL5, PIL6, PIMT1, PIN1AT, PIN3, PIN4,
PIP2E, PIP5K1, PIP5K2, PIP5K9, PIPK10, PK1, PKR2, PLA-I{beta]2, PLA-I{gamma}1, PLA2-BETA, PLC9, PLDALPHA1, PLDDELTA, PLDP2, PLL4, PLL5, PLMT, PLP8, PLP9, PLT2, PMAT1, PMD2, PME1, PME38, PME44,
PME61, PMEPCRF, PMP, PMT5, PMT6, PNC1, POD1, POK1, POP1, POR, PP2-A11, PP2-B1, PP2-B10, PP2-B2, PP2-B5, PP2A-1, PP2A-2, PPa2, PPCK1, PPCK2, PPD1, PPK1, PPOX, PR5K, PRA1.A1,
PRA1.B1, PRA1.B3, PRA1.B4, PRA1.E, PRA1.G1, PRA1.H, PRA7, PRA8, PRF1, PRMT4A, PRP39-2, PRR1, PRT1, PRX52, PS1, PS2, PSAT1, PSD2, PSKR1, PSRP6, PTAC2, PTAC5, PTR5, PUB13, PUB17,
PUB25, PUB29, PUB38, PUB39, PUM23, PUM4, PUP15, PUR2, PUX2, PUX4, PXY, PYD1, PYL1, PYL13, PYL2, PYL4, PYL5, PYL6, PYR1, PyrD, QC, QKY, QSOX1, QUA3, QWRF2,
RAB18, RAB6A, RABA1c, RABA1d, RABA1g, RABA2b, RABA4D, RABA4E, RABA5d, RABA5E, RAD23B, RAD4, RALFL22, RALFL24, RALFL33, RALFL34, RAN1, RAN4, RanBPM, RAP2.12, RAP2.4, Rap2.6L, RAT5, RAV1, RAV2,
RbcX1, RBL, RBL14, RBL3, RBOH F, RBOHA, RBOHB, RD21A, RDM1, RDR2, RDUF1, RDUF2, RecQl3, REP, RER1B, RFC2, RGA1, RGL1, RGL2, RGL3, RGP2, RGTA1, RHA3B, RHC2A, RHD4,
RHF1A, RHL41, RHM1, RHM3, RHS12, RHS8, RIBA2, RIK, RING, RKP, RLK, RLP1, RLP36, RLP44, RLP52, RLP56, RLP57, RMA2, RNR2B, RNS2, ROC1, ROF1, ROH1, ROPGAP3, ROPGEF2,
ROPGEF3, ROPGEF4, ROT3, RP1, RPD1, RPF1, RPF2, RPI2, RPL15, RPL18AA, RPL21C, RPL24A, RPL27, RPN1B, RPS1, RPS14, RPS2, RPS6, RPS9, RPT4A, RPT6A, RR20, RR22, RR24, RS2Z32,
RS31a, RSH2, RSH4, RSL2, RSL4, RSR4, RSW10, RSZ21, RTFL1, RTFL10, RTFL15, RTNLB3, RUP1, RUP2, RUXF, S6K2, SAC9, SADHU7-1, SAG20, SAG29, SAHH2, SAL1, SAMC1, SAP18, SAP5,
SAR1B, SARD1, SAUR21, SAY1, SBT1.3, SCAMP3, SCL8, SCO3, SCPL11, scpl23, scpl41, scpl6, SD3, SDG29, SDH1-2, SDH2-2, SDH7, SDR5, SDS, SDT, SE, SEC6, SEC61 BETA, SEC8, SEF,
SEP2, SETH1, SETH5, SETH6, SEX1, SGS3, SGT, SHH2, SHL1, SHM4, SHM7, SHN2, SHN3, SHOC1, SHOT1, SHR, SHW1, SIB1, SIEL, SIGC, SIGE, SIK1, SIP1, SIP1A, SIP2;1,
SIP3, SIS, SIZ1, SK13, SK14, SK15, SK16, SK18, SK19, SK4, SK5, SKIP1, SKIP2, SKIP3, SKIP4, SKIP6, SKP1, sks12, sks13, sks16, sks18, sks4, SLAH1, SLD1, SLD2,
SLD5, SLY2, SMAP2, smB, SMC2, SMO1-1, SMP1, SMT2, SMT3, SMU1, SNF7.1, SNOR30, SNRK2.2, SNRK2.5, SOBIR1, SOL1, SOS1, SOS2, SOS5, SOT16, SOT17, SOT7, SP1L2, SPA2, SPHK1,
SPL, SPL14, SPL7, SPL8, SPS1, SPT1, SR1, SR34b, SRC2, SRG1, SRO2, SRO3, SRS, SRX, SSI2, SSL3, STN7, STP1, STT3B, SUB1, SUC1, SUFE2, SULTR3;2, SUR1, SUS3,
SUT2, SUT4, SUVH6, SWEET6, SWEET7, SWEETIE, SYCO ARATH, SYNC1, SYNC3, SYP122, SYP123, SYP32, SYP71, SYP72, TAF14, TAF4, TAF4B, TAF7, TAF8, TAG1, TAP38, TBL1, TBL12, TBL22, TBL3,
TBL33, TBL38, TBL41, TBL8, TCH2, TCP9, TEL1, TEM1, TES, TET10, TET11, TET7, TGA4, THA2, THFS, THI1, TIC, TIC110, Tic22-IV, TIFY10B, TINY2, TIP, TIP1;3, TIP2, TK1b,
TMAC2, TMM, TMN1, TO1, TO2, TOC64-V, TOM20-4, TOM22-I, TOM3, TOP3A, TOPP3, TPK4, TPP, TPPB, TPPI, TPR1, TPR7, TPS04, TPS1, TPS11, TPS4, TPS7, TPS8, TRANS11, TRFL6,
TRH1, TRIP-1, TRM11, TRM13, TRM20, TRM28, TRP1, TRX-M4, TRX2, TRXF1, TSC10A, TSC10B, TSO2, TT7, TTA1, TTG1, TTL, TTL1, TTN1, TTN8, TTR1, TUB1, TUB4, TUB7, TUB8,
TUF, TWD1, ty2, UBA1A, UBC19, UBC23, UBC30, UBC35, UBC36, UBL5, UBP13, UBP20, UBP21, UBP8, UBQ10, UCH1, UCH2, UCN, UCNL, UCP3, UCP5, UGLYAH, UGP1, UGP3, UGT71B1,
UGT71B5, UGT71B8, UGT71C1, UGT71C2, UGT71C4, UGT72B3, UGT74B1, UGT74D1, UGT74E2, UGT75B2, UGT78D3, UGT84A3, UGT85A3, UGT88A1, ULP1D, UMAMIT40, UNE1, UNE5, UNE9, UPL5, UPL6, UPL7, UTR3, UTR6, UXS4,
VAB3, VAL3, VAMP712, VAMP725, VAP27-1, VAP27-2, VDAC2, VDAC4, VEP1, VFB1, VFB2, VGD1, VHA-A, VIN3, VIP1, VPS11, VPS20.1, VPS28-1, VPS45, WAG1, WAKL10, WAVH1, WAVH2, WDR55, WIP2,
WNK2, WNK8, WOX7, WPP1, WRI4, WRKY10, WRKY11, WRKY15, WRKY20, WRKY23, WRKY27, WRKY4, WRKY46, WRKY53, WRKY57, WRKY58, WRKY6, WRKY7, WRKY71, WRKY75, WSIP2, XBCP3, XCP1, XDH1, XIE,
XIH, XIP1, XK-2, XLG1, XLG3, XPB2, XRCC2, XRN3, XSP1, XT1, XTH25, XTH26, XTH28, XTH9, XTR6, XXT5, XYL1, XYL4, YUC11, YUC2, YUC5, YUC8, ZAT6, ZF2, ZFP3,
ZFP4, ZFP5, ZIP3, ZIP5, ZYP1a
